5'-nucleotidase activity
Xenopus tropicalis, Gene Ontology annotations

Catalysis of the reaction: a nucleoside 5'-phosphate + H2O = a nucleoside + phosphate.

Identifier: GO:0008253
Synonyms: 5' nucleotidase activity
Parent terms: is a nucleotidase activity
Child terms with annotated genes: 5'-deoxynucleotidase activity (1)
Aspect: molecular function
Evidence codes: IBA biological aspect of ancestor; IEA electronic annotation; ISS sequence or structural similarity

Genes annotated directly (1):
- nt5c2 (5'-nucleotidase, cytosolic II): enables, IEA; ISS; ISS (has input 2'-deoxyinosine); ISS (has input 5'-xanthylate(2-)); 2 more

Genes annotated directly: enables, IEA; IBA (5):
nt5c1a, nt5c3a, nt5dc4, nt5e, nt5m

Shown not to apply (1):
- nt5c3b (5'-nucleotidase, cytosolic IIIB): enables, IBA

Further genes annotated to more specific terms (1):
- hddc2 (HD domain containing 2)
